Organism: Homo sapiens
Source: miEAA, NPInter mature

microRNAs (8):
hsa-miR-10b-3p hsa-miR-1224-3p hsa-miR-125a-3p hsa-miR-1281 hsa-miR-186-3p hsa-miR-2277-3p hsa-miR-3153 hsa-miR-3176

microRNA set: CLPTM1
